Organism: Homo sapiens
Source: Harmonizome dataset Phosphosite Textmining Biological Term Annotations
Set type: biological term
Association: protein-biological term associations by occurrence of biological term in abstracts of publications describing phosphosite on protein
Measurement: association by text-mining

Genes (80):
- ACO1 (aconitase 1)
- ANKRD6 (ankyrin repeat domain 6)
- ATM (ATM serine/threonine kinase)
- BCAR1 (BCAR1 scaffold protein, Cas family member)
- BIRC5 (baculoviral IAP repeat containing 5)
- BUB1B (BUB1 mitotic checkpoint serine/threonine kinase B)
- CCNB1 (cyclin B1)
- CDC25C (cell division cycle 25C)
- CDC34 (cell division cycle 34, ubiquitin conjugating enzyme)
- CDCA5 (cell division cycle associated 5)
- CDCA8 (cell division cycle associated 8)
- CDK1 (cyclin dependent kinase 1)
- CENPA (centromere protein A)
- CENPT (centromere protein T)
- CHEK1 (checkpoint kinase 1)
- CHRNB1 (cholinergic receptor nicotinic beta 1 subunit)
- CHRND (cholinergic receptor nicotinic delta subunit)
- CLASP2 (cytoplasmic linker associated protein 2)
- CNGA1 (cyclic nucleotide gated channel subunit alpha 1)
- CNGB3 (cyclic nucleotide gated channel subunit beta 3)
- CPEB1 (cytoplasmic polyadenylation element binding protein 1)
- CREB1 (cAMP responsive element binding protein 1)
- CRMP1 (collapsin response mediator protein 1)
- CTCF (CCCTC-binding factor)
- DAPK1 (death associated protein kinase 1)
- DPYSL2 (dihydropyrimidinase like 2)
- E2F4 (E2F transcription factor 4)
- EEF2 (eukaryotic translation elongation factor 2)
- EEF2K (eukaryotic elongation factor 2 kinase)
- ERMN (ermin)
- ESPL1 (extra spindle pole bodies like 1, separase)
- F11R (F11 receptor)
- FBXO43 (F-box protein 43)
- FGF10 (fibroblast growth factor 10)
- FOXG1 (forkhead box G1)
- GJA1 (gap junction protein alpha 1)
- GLI1 (GLI family zinc finger 1)
- GLI3 (GLI family zinc finger 3)
- GRIK2 (glutamate ionotropic receptor kainate type subunit 2)
- GRK1 (G protein-coupled receptor kinase 1)
- GRK7 (G protein-coupled receptor kinase 7)
- H3C1 (H3 clustered histone 1)
- JAM2 (junctional adhesion molecule 2)
- LRP6 (LDL receptor related protein 6)
- MAPT (microtubule associated protein tau)
- MBP (myelin basic protein)
- MCM2 (minichromosome maintenance complex component 2)
- MCM3 (minichromosome maintenance complex component 3)
- MEF2A (myocyte enhancer factor 2A)
- MEF2C (myocyte enhancer factor 2C)
- MKLN1 (muskelin 1)
- MYB (MYB proto-oncogene, transcription factor)
- MYBL1 (MYB proto-oncogene like 1)
- MYBL2 (MYB proto-oncogene like 2)
- MYH9 (myosin heavy chain 9)
- MYL12B (myosin light chain 12B)
- MYO5A (myosin VA)
- NEDD9 (neural precursor cell expressed, developmentally down-regulated 9)
- NEFM (neurofilament medium chain)
- NR5A1 (nuclear receptor subfamily 5 group A member 1)
- PCGF1 (polycomb group ring finger 1)
- PCGF6 (polycomb group ring finger 6)
- PDC (phosducin)
- PKDCC (protein kinase domain containing, cytoplasmic)
- PRKDC (protein kinase, DNA-activated, catalytic subunit)
- PXN (paxillin)
- RANGAP1 (Ran GTPase activating protein 1)
- RARA (retinoic acid receptor alpha)
- RPS6KB1 (ribosomal protein S6 kinase B1)
- SDC4 (syndecan 4)
- SLC12A2 (solute carrier family 12 member 2)
- SMAD1 (SMAD family member 1)
- STAG2 (STAG2 cohesin complex component)
- TCF3 (transcription factor 3)
- TDP2 (tyrosyl-DNA phosphodiesterase 2)
- TK1 (thymidine kinase 1)
- TLE1 (TLE family member 1, transcriptional corepressor)
- UHRF1 (ubiquitin like with PHD and ring finger domains 1)
- VAX2 (ventral anterior homeobox 2)
- WT1 (WT1 transcription factor)

Set: vertebrate
